Organism: Sus scrofa
Source: Gene Ontology annotations
Aspect: molecular function
Evidence codes: IBA biological aspect of ancestor; IEA electronic annotation; ISS sequence or structural similarity

Genes annotated directly (4):
- CRTAP (cartilage associated protein): contributes to, IBA
- P3H4 (prolyl 3-hydroxylase family member 4 (inactive)): contributes to, IBA
- LOX (lysyl oxidase): enables, IEA; ISS
- VWF (von Willebrand factor): enables, IEA; ISS

Genes annotated directly: enables, IEA (30):
- ADAM9 (ADAM metallopeptidase domain 9)
- AEBP1 (AE binding protein 1)
- C1QTNF1 (C1q and TNF related 1)
- CHADL (chondroadherin like)
- COCH (cochlin)
- COL6A1
- COL6A2
- COMP (cartilage oligomeric matrix protein)
- CTSK (cathepsin K)
- CTSL (cathepsin L)
- CTSS (cathepsin S)
- DDR1 (discoidin domain receptor tyrosine kinase 1)
- ECM2 (extracellular matrix protein 2)
- ITGA11 (integrin subunit alpha 11)
- ITGA2 (integrin subunit alpha 2)
- LRRC15 (leucine rich repeat containing 15)
- MMP12 (matrix metallopeptidase 12)
- MMP13 (matrix metallopeptidase 13)
- MRC2 (mannose receptor C-type 2)
- NID1 (nidogen 1)
- NID2 (nidogen 2)
- PDGFB (platelet derived growth factor subunit B)
- PODN (podocan)
- SERPINH1 (serpin family H member 1)
- SMAD4 (SMAD family member 4)
- SMAD7 (SMAD family member 7)
- SPARC (secreted protein acidic and cysteine rich)
- TGFBI (transforming growth factor beta induced)
- TMEM131 (transmembrane protein 131)
- TNXB (tenascin XB)

Genes annotated directly: enables, IBA; IEA (4):
- PCOLCE2 (procollagen C-endopeptidase enhancer 2)
- PCOLCE (procollagen C-endopeptidase enhancer)
- LUM (lumican)
- DDR2 (discoidin domain receptor tyrosine kinase 2)

Further genes annotated to more specific terms (4):
ITGA1 ITGA10 ITGB1 THBS1

GO term: collagen binding
Binding to collagen, a group of fibrous proteins of very high tensile strength that form the main component of connective tissue in animals. Collagen is highly enriched in glycine (some regions are 33% glycine) and proline, occurring predominantly as 3-hydroxyproline (about 20%).
Identifier: GO:0005518
Parent terms: is a protein-containing complex binding
Child terms with annotated genes: collagen V binding (2); collagen binding involved in cell-matrix adhesion (5)
